Hematopoetic Stem Cell, spleen
Homo sapiens, Human Reference Atlas ASCT+B tables

Located in: Splenic Cord
Organ: spleen
References: https://doi.org/10.1111/imcb.12035; https://doi.org/10.1101/2020.01.26.919753

Gene markers (4):
- IGLL1+
- CPA3+
- SOX4+
- HPGDS+

Protein markers (5):
- CD34+
- CD38-
- CD90+
- CD19-
- CD45RA-
